Organism: Homo sapiens
Source: Enrichr library Rare Diseases GeneRIF Gene Lists
Set type: genes associated with a disease
Resource: https://www.ncbi.nlm.nih.gov/gene/about-generif

Genes (63):
- ADIPOQ (adiponectin, C1Q and collagen domain containing)
- AGER (advanced glycosylation end-product specific receptor)
- CA3 (carbonic anhydrase 3)
- CRP (C-reactive protein)
- CTDP1 (CTD phosphatase 1)
- CX3CL1 (C-X3-C motif chemokine ligand 1)
- EDN1 (endothelin 1)
- FCGR2A (Fc gamma receptor IIa)
- FCGR3A (Fc gamma receptor IIIa)
- FCRL1 (Fc receptor like 1)
- GHRL (ghrelin and obestatin prepropeptide)
- HLA-A (major histocompatibility complex, class I, A)
- HLA-B (major histocompatibility complex, class I, B)
- HLA-DPB1 (major histocompatibility complex, class II, DP beta 1)
- HLA-DQB1 (major histocompatibility complex, class II, DQ beta 1)
- HLA-DRB1 (major histocompatibility complex, class II, DR beta 1)
- HLA-DRB4 (major histocompatibility complex, class II, DR beta 4)
- HLA-E (major histocompatibility complex, class I, E)
- HNRNPA2B1 (heterogeneous nuclear ribonucleoprotein A2/B1)
- ICAM1 (intercellular adhesion molecule 1)
- IL12A (interleukin 12A)
- IL12B (interleukin 12B)
- IL12RB1 (interleukin 12 receptor subunit beta 1)
- IL12RB2 (interleukin 12 receptor subunit beta 2)
- IL17F (interleukin 17F)
- IL1B (interleukin 1 beta)
- IL1RN (interleukin 1 receptor antagonist)
- IL2 (interleukin 2)
- IL23A (interleukin 23 subunit alpha)
- IL23R (interleukin 23 receptor)
- IL6 (interleukin 6)
- IL6R (interleukin 6 receptor)
- IL9 (interleukin 9)
- ITGA2B (integrin subunit alpha 2b)
- ITGB3 (integrin subunit beta 3)
- LEP (leptin)
- LILRB3 (leukocyte immunoglobulin like receptor B3)
- MICA (MHC class I polypeptide-related sequence A)
- MMP1 (matrix metallopeptidase 1)
- MMP2 (matrix metallopeptidase 2)
- MMP3 (matrix metallopeptidase 3)
- MMP9 (matrix metallopeptidase 9)
- MTHFR (methylenetetrahydrofolate reductase)
- MYD88 (MYD88 innate immune signal transduction adaptor)
- NFKBIL1 (NFKB inhibitor like 1)
- PDCD1 (programmed cell death 1)
- PON1 (paraoxonase 1)
- PTPN22 (protein tyrosine phosphatase non-receptor type 22)
- PTX3 (pentraxin 3)
- RPS9 (ribosomal protein S9)
- S100A12 (S100 calcium binding protein A12)
- S100A8 (S100 calcium binding protein A8)
- S100A9 (S100 calcium binding protein A9)
- SELE (selectin E)
- SELP (selectin P)
- SERPINE1 (serpin family E member 1)
- TLR4 (toll like receptor 4)
- TLR5 (toll like receptor 5)
- TNF (tumor necrosis factor)
- TNFSF9 (TNF superfamily member 9)
- TRD (T cell receptor delta locus)
- TRG (T cell receptor gamma locus)
- VCAM1 (vascular cell adhesion molecule 1)

Gene set: Takayasu arteritis
